DNA-templated transcription elongation (GO:0006354)
Rattus norvegicus, miEAA, GO Annotations indirect mature

microRNAs (14):
rno-miR-1-3p, rno-miR-135a-5p, rno-miR-145-5p, rno-miR-146a-5p, rno-miR-146b-5p, rno-miR-182, rno-miR-19b-3p, rno-miR-208b-3p, rno-miR-31a-5p, rno-miR-34a-5p, rno-miR-7a-5p, rno-miR-7b, rno-miR-93-5p, rno-miR-96-5p
